GO term: vacuolar sorting signal receptor activity
Species: Saccharomyces cerevisiae S288C
Database: Gene Ontology annotations
Description: Binding to a vacuolar sorting signal, a specific peptide sequence that acts as a signal to localize the protein within the vacuole.
Identifier: GO:0010209
Parent terms: is a cargo receptor activity
Aspect: molecular function
Evidence codes: IMP mutant phenotype

Genes annotated directly (1):
- PEP1 (type I sorting receptor): enables, IMP PMID:8187177
